Organism: Xenopus laevis
Source: Gene Ontology annotations
Aspect: biological process
Evidence codes: IMP mutant phenotype

Genes annotated directly (2):
- edil3.L (EGF like repeats and discoidin domains 3 L homeolog): acts upstream of or within, IMP PMID:20823067
- wnt1.L (Wnt family member 1 L homeolog): acts upstream of or within, IMP PMID:20823067

GO term: forebrain anterior/posterior pattern specification
The creation of specific areas of progenitor domains along the anterior-posterior axis of the developing forebrain.
Identifier: GO:0021797
Synonyms: forebrain anterior-posterior pattern specification
Parent terms: is a anterior/posterior pattern specification; part of forebrain regionalization
